# sphingosine kinase activity

Organism: Canis lupus familiaris
Source: Gene Ontology annotations
Aspect: molecular function
Evidence codes: IBA biological aspect of ancestor; IEA electronic annotation

Catalysis of the reaction: a sphingoid base + ATP = a sphingoid 1-phosphate + ADP + H+.

Genes annotated directly (2):
- SPHK1 (sphingosine kinase 1): enables, IEA; IBA
- SPHK2 (sphingosine kinase 2): enables, IEA; IBA

Identifier: GO:0008481
Parent terms: is a lipid kinase activity; is a phosphotransferase activity, alcohol group as acceptor
